Organism: Homo sapiens
Source: miEAA, GO Annotations indirect mature

microRNAs (4):
- hsa-miR-26b-5p
- hsa-miR-29b-3p
- hsa-miR-29c-3p
- hsa-miR-335-5p

microRNA set: collagen type XV trimer (GO:0005582)
